cilium movement involved in cell motility
Canis lupus familiaris, Gene Ontology annotations

Movement of cilia mediated by motor proteins that contributes to the movement of a cell.

Identifier: GO:0060294
Parent terms: is a cilium movement; part of cilium-dependent cell motility
Child terms with annotated genes: flagellated sperm motility (113)
Aspect: biological process
Evidence codes: IBA biological aspect of ancestor; IEA electronic annotation

Genes annotated directly (2):
- DNAI3 (dynein axonemal intermediate chain 3): involved in, IBA; IEA
- RSPH9 (radial spoke head component 9): involved in, IBA; IEA

Genes annotated directly: involved in, IEA; IBA (4):
- ADPRS (ADP-ribosylserine hydrolase)
- TEKT1 (tektin 1)
- TEKT3 (tektin 3)
- TEKT5 (tektin 5)

Genes annotated directly: involved in, IEA (6):
- A0A8I3MY17
- A0A8I3PRG4
- A0A8I3S8X7
- CFAP54 (cilia and flagella associated protein 54)
- RSPH4A (radial spoke head component 4A)
- TEKT4 (tektin 4)

Genes annotated directly: involved in, IBA (9):
- A0A8I3PR12
- DNAH11 (dynein axonemal heavy chain 11)
- DNAH12 (dynein axonemal heavy chain 12)
- DNAH17 (dynein axonemal heavy chain 17)
- DNAH2 (dynein axonemal heavy chain 2)
- DNAH3 (dynein axonemal heavy chain 3)
- DNAH7 (dynein axonemal heavy chain 7)
- DNAH8 (dynein axonemal heavy chain 8)
- DNAH9 (dynein axonemal heavy chain 9)

Further genes annotated to more specific terms (104):
- A0A8I3NRS6
- A0A8I3PT12
- A0A8I3RSS6
- ADCY3 (adenylate cyclase 3)
- AKAP3 (A-kinase anchoring protein 3)
- AKAP4 (A-kinase anchoring protein 4)
- ARMC12 (armadillo repeat containing 12)
- ARMC2 (armadillo repeat containing 2)
- ATP2B4 (ATPase plasma membrane Ca2+ transporting 4)
- BBOF1 (basal body orientation factor 1)
- CABS1 (calcium binding protein, spermatid associated 1)
- CATSPER1 (cation channel sperm associated 1)
- CATSPER2 (cation channel sperm associated 2)
- CATSPER3 (cation channel sperm associated 3)
- CATSPER4 (cation channel sperm associated 4)
- CATSPERE (catsper channel auxiliary subunit epsilon)
- CATSPERZ (catsper channel auxiliary subunit zeta)
- CCDC146 (coiled-coil domain containing 146)
- CCDC181 (coiled-coil domain containing 181)
- CEP131 (centrosomal protein 131)
- CEP78 (centrosomal protein 78)
- CFAP107 (cilia and flagella associated protein 107)
- CFAP157 (cilia and flagella associated protein 157)
- CFAP161 (cilia and flagella associated protein 161)
- CFAP20 (cilia and flagella associated protein 20)
- CFAP206 (cilia and flagella associated protein 206)
- CFAP210 (cilia and flagella associated protein 210)
- CFAP251 (cilia and flagella associated protein 251)
- CFAP276 (cilia and flagella associated protein 276)
- CFAP43 (cilia and flagella associated protein 43)
- CFAP44 (cilia and flagella associated protein 44)
- CFAP47 (cilia and flagella associated protein 47)
- CFAP52 (cilia and flagella associated protein 52)
- CFAP61 (cilia and flagella associated protein 61)
- CFAP65 (cilia and flagella associated protein 65)
- CFAP68 (cilia and flagella associated protein 68)
- CFAP77 (cilia and flagella associated protein 77)
- CFAP90 (cilia and flagella associated protein 90)
- CFAP95 (cilia and flagella associated protein 95)
- CFAP97D1 (CFAP97 domain containing 1)
- CIMIP2A (ciliary microtubule inner protein 2A)
- CIMIP2C (ciliary microtubule inner protein 2C)
- DNAAF11 (dynein axonemal assembly factor 11)
- DNAAF6 (dynein axonemal assembly factor 6)
- DNAH1 (dynein axonemal heavy chain 1)
- DRC4 (dynein regulatory complex subunit 4)
- DRC5 (dynein regulatory complex subunit 5)
- DRC7 (dynein regulatory complex subunit 7)
- DRC9 (dynein regulatory complex subunit 9)
- DUSP21 (dual specificity phosphatase 21)
- DZIP1 (DAZ interacting zinc finger protein 1)
- EFCAB9 (EF-hand calcium binding domain 9)
- EFHB (EF-hand domain family member B)
- EFHC2 (EF-hand domain containing 2)
- ENKUR (enkurin, TRPC channel interacting protein)
- GK2 (glycerol kinase 2)
- HOATZ (HOATZ cilia and flagella associated protein)
- IFT81 (intraflagellar transport 81)
- ING2 (inhibitor of growth family member 2)
- IQUB (IQ motif and ubiquitin domain containing)
- LOC119881789 (profilin-4)
- LRRC23 (leucine rich repeat containing 23)
- LRRC46 (leucine rich repeat containing 46)
- LZTFL1 (leucine zipper transcription factor like 1)
- MEIG1 (meiosis/spermiogenesis associated 1)
- MNS1 (meiosis specific nuclear structural 1)
- NME7 (NME/NM23 family member 7)
- NME8 (NME/NM23 family member 8)
- PACRG (parkin coregulated)
- PIERCE2 (piercer of microtubule wall 2)
- PRSS55 (serine protease 55)
- QRICH2 (glutamine rich 2)
- RIBC1 (RIB43A domain with coiled-coils 1)
- RIBC2 (RIB43A domain with coiled-coils 2)
- SEPTIN12 (septin 12)
- SLC9B2 (solute carrier family 9 member B2)
- SPACA9 (sperm acrosome associated 9)
- SPAG6 (sperm associated antigen 6)
- SPAG8 (sperm associated antigen 8)
- SPEF2 (sperm flagellar 2)
- SPEM1 (spermatid maturation 1)
- SPMIP10 (sperm microtubule inner protein 10)
- SPMIP11 (sperm microtubule inner protein 11)
- SPMIP6 (sperm microtubule inner protein 6)
- SPMIP8 (sperm microtubule inner protein 8)
- SPMIP9 (sperm microtubule inner protein 9)
- TBC1D21 (TBC1 domain family member 21)
- TEKTIP1 (tektin bundle interacting protein 1)
- TEKTL1 (tektin like 1)
- TMEM217 (transmembrane protein 217)
- TMEM232 (transmembrane protein 232)
- TNP1 (transition protein 1)
- TPGS1 (tubulin polyglutamylase complex subunit 1)
- TSSK4 (testis specific serine kinase 4)
- TSSK6 (testis specific serine kinase 6)
- TTC12 (tetratricopeptide repeat domain 12)
- TTC21A (tetratricopeptide repeat domain 21A)
- TTLL3 (tubulin tyrosine ligase like 3)
- TTLL5 (tubulin tyrosine ligase like 5)
- TTLL8 (tubulin tyrosine ligase like 8)
- TUBB4B (tubulin beta 4B class IVb)
- TXNDC2 (thioredoxin domain containing 2)
- YIF1B (Yip1 interacting factor homolog B, membrane trafficking protein)
- ZMYND12 (zinc finger MYND-type containing 12)
